PMC2709856__F1
Homo sapiens, Harmonizome dataset PFOCR Pathway Figure Associations 2023

It's all in the family: multiple Toll-like receptors offer promise as novel therapeutic targets for stroke neuroprotection (Pathway Figure Optical Character Recognition, )

Study: PMC2709856
Link: https://pfocr.wikipathways.org/figures/PMC2709856__F1.html
Set type: pathway

Genes (9):
IRF3 MAL TAB2 TRAF6 MYD88 TRAF3 TIRAP TLR4 TAB1
